Phenotype: Abnormal putamen morphology
Species: Homo sapiens
Database: Human Phenotype Ontology gene annotations
Description: Any structural anomaly of the putamen, a brain nucleus which together with the caudate nucleus and fundus striati makes up the striatum.
Identifier: HP:0031982
Parent terms: is a Abnormal corpus striatum morphology
Child terms with annotated genes: Fusion of the caudate and putamen (1); Putaminal eye sign (1)

Genes with this phenotype in their diseases (4):
- VPS13A (vacuolar protein sorting 13 homolog A): Choreoacanthocytosis (ORPHA:2388, occasional)
- GCDH (glutaryl-CoA dehydrogenase): Glutaryl-CoA dehydrogenase deficiency (ORPHA:25, frequent)
- FTL (ferritin light chain): Neuroferritinopathy (ORPHA:157846, frequent)
- RANBP2 (RAN binding protein 2): Familial acute necrotizing encephalopathy (ORPHA:88619, frequent)

Further genes annotated to more specific terms (2):
SERAC1 TUBB3
